# output

Organism: Homo sapiens
Source: Harmonizome dataset GeneRIF Biological Term Annotations
Set type: biological term
Association: gene-biological term associations from literature-supported statements describing functions of genes
Measurement: association by literature curation

Genes (85):
- ATXN1 (ataxin 1)
- PTEN (phosphatase and tensin homolog)
- HOXB4 (homeobox B4)
- TRB (T cell receptor beta locus)
- HSD11B2 (hydroxysteroid 11-beta dehydrogenase 2)
- NOS3 (nitric oxide synthase 3)
- NOS2 (nitric oxide synthase 2)
- CES1 (carboxylesterase 1)
- ACE (angiotensin I converting enzyme)
- TAF15 (TATA-box binding protein associated factor 15)
- KISS1 (KiSS-1 metastasis suppressor)
- SPOP (speckle type BTB/POZ protein)
- COMT (catechol-O-methyltransferase)
- SOCS3 (suppressor of cytokine signaling 3)
- ACTN3 (actinin alpha 3)
- NRAS (NRAS proto-oncogene, GTPase)
- EEF2K (eukaryotic elongation factor 2 kinase)
- ERBB3 (erb-b2 receptor tyrosine kinase 3)
- TCF7L2 (transcription factor 7 like 2)
- USP8 (ubiquitin specific peptidase 8)
- HNRNPM (heterogeneous nuclear ribonucleoprotein M)
- MC1R (melanocortin 1 receptor)
- PURB (purine rich element binding protein B)
- PDYN (prodynorphin)
- TTN (titin)
- TRIM63 (tripartite motif containing 63)
- GLUD1 (glutamate dehydrogenase 1)
- HRH1 (histamine receptor H1)
- GRN (granulin precursor)
- CCK (cholecystokinin)
- FUS (FUS DNA/RNA binding protein)
- NRP1 (neuropilin 1)
- KDR (kinase insert domain receptor)
- FOXP2 (forkhead box P2)
- TAC3 (tachykinin precursor 3)
- FMR1 (fragile X messenger ribonucleoprotein 1)
- IGF1 (insulin like growth factor 1)
- MAPK1 (mitogen-activated protein kinase 1)
- SPRY2 (sprouty RTK signaling antagonist 2)
- GABRA1 (gamma-aminobutyric acid type A receptor subunit alpha1)
- GH1 (growth hormone 1)
- BRAF (B-Raf proto-oncogene, serine/threonine kinase)
- MET (MET proto-oncogene, receptor tyrosine kinase)
- RAD51 (RAD51 recombinase)
- ATXN1L (ataxin 1 like)
- PURA (purine rich element binding protein A)
- EDAR (ectodysplasin A receptor)
- RB1 (RB transcriptional corepressor 1)
- ADM (adrenomedullin)
- BRCA2 (BRCA2 DNA repair associated)
- ATRX (ATRX chromatin remodeler)
- LYZ (lysozyme)
- ITGB2 (integrin subunit beta 2)
- PLD2 (phospholipase D2)
- TP53 (tumor protein p53)
- IGFBP3 (insulin like growth factor binding protein 3)
- SCN1A (sodium voltage-gated channel alpha subunit 1)
- AR (androgen receptor)
- RLN1 (relaxin 1)
- NR3C1 (nuclear receptor subfamily 3 group C member 1)
- KCNA2 (potassium voltage-gated channel subfamily A member 2)
- TBK1 (TANK binding kinase 1)
- APOM (apolipoprotein M)
- PCK2 (phosphoenolpyruvate carboxykinase 2, mitochondrial)
- HIF1A (hypoxia inducible factor 1 subunit alpha)
- SP1 (Sp1 transcription factor)
- MAPK3 (mitogen-activated protein kinase 3)
- RAB11A (RAB11A, member RAS oncogene family)
- GLI2 (GLI family zinc finger 2)
- ABCB11 (ATP binding cassette subfamily B member 11)
- ERBB2 (erb-b2 receptor tyrosine kinase 2)
- NHERF1 (NHERF family PDZ scaffold protein 1)
- LTF (lactotransferrin)
- ERG (ETS transcription factor ERG)
- PLA2G2A (phospholipase A2 group IIA)
- TAC1 (tachykinin precursor 1)
- IL1B (interleukin 1 beta)
- ACTA2 (actin alpha 2, smooth muscle)
- C1QL3 (complement C1q like 3)
- TRIB3 (tribbles pseudokinase 3)
- ETV1 (ETS variant transcription factor 1)
- SOS1 (SOS Ras/Rac guanine nucleotide exchange factor 1)
- HBP1 (HMG-box transcription factor 1)
- AKT1 (AKT serine/threonine kinase 1)
- YBX1 (Y-box binding protein 1)
